# MP_SHORT_ULNA

Organism: Mus musculus
Source: MSigDB 2026.2.Mm, Mammalian Phenotype Ontology

reduced length of the medial and larger of the two bones of the forearm

Members (47):
- Tnni2 (troponin I, skeletal, fast 2)
- Evc (EvC ciliary complex subunit 1)
- Gli3 (GLI-Kruppel family member GLI3)
- Esr2 (estrogen receptor 2 (beta))
- Pds5b (PDS5 cohesin associated factor B)
- Phex (phosphate regulating endopeptidase homolog, X-linked)
- Pbxip1 (pre B cell leukemia transcription factor interacting protein 1)
- Prrx1 (paired related homeobox 1)
- Fbn1 (fibrillin 1)
- Xylt1 (xylosyltransferase 1)
- Lnpk (lunapark, ER junction formation factor)
- Tgfb2 (transforming growth factor, beta 2)
- Inpp4b (inositol polyphosphate-4-phosphatase, type II)
- Smpd3 (sphingomyelin phosphodiesterase 3, neutral)
- Nabp2 (nucleic acid binding protein 2)
- Sfrp2 (secreted frizzled-related protein 2)
- Chkb (choline kinase beta)
- Bmp5 (bone morphogenetic protein 5)
- Esr1 (estrogen receptor 1 (alpha))
- Bpnt2 (3'(2'), 5'-bisphosphate nucleotidase 2)
- Postn (periostin, osteoblast specific factor)
- Pthlh (parathyroid hormone-like peptide)
- Pappa2 (pappalysin 2)
- Thra (thyroid hormone receptor alpha)
- Fgfr3 (fibroblast growth factor receptor 3)
- Fgf18 (fibroblast growth factor 18)
- Ryk (receptor-like tyrosine kinase)
- Sp8 (trans-acting transcription factor 8)
- Hoxa11 (homeobox A11)
- Ror2 (receptor tyrosine kinase-like orphan receptor 2)
- Tbx15 (T-box 15)
- Evc2 (EvC ciliary complex subunit 2)
- Fgf9 (fibroblast growth factor 9)
- Foxc1 (forkhead box C1)
- Col2a1 (collagen, type II, alpha 1)
- Wnt5a (WNT family member 5A)
- Prkg2 (protein kinase, cGMP-dependent, type II)
- Evx2 (even-skipped homeobox 2)
- Gdf5 (growth differentiation factor 5)
- Hoxd13 (homeobox D13)
- Gli2 (GLI-Kruppel family member GLI2)
- Ihh (Indian hedgehog)
- Adamts17 (ADAM metallopeptidase with thrombospondin type 1 motif 17)
- Ift172 (intraflagellar transport 172)
- Pkdcc (protein kinase domain containing, cytoplasmic)
- Npr2 (natriuretic peptide receptor 2)
- Cbs (cystathionine beta-synthase)

Exact source: MP:0004359
